Organism: Caenorhabditis elegans
Source: Gene Ontology annotations
Aspect: molecular function
Evidence codes: IEA electronic annotation

Genes annotated directly (1):
- trm-2A: enables, IEA

GO term: tRNA (uracil(54)-C5)-methyltransferase activity, S-adenosyl methionine-dependent
Catalysis of the reaction: S-adenosyl-L-methionine + uridine54 in tRNA = 5-methyluridine54 in tRNA + H+ + S-adenosyl-L-homocysteine.
Identifier: GO:0030697
Synonyms: S-adenosyl methionine-dependent tRNA (m5U54) methyltransferase activity; S-adenosylmethionine-dependent tRNA (m5U54) methyltransferase activity; tRNA (uracil(54)-C(5))-methyltransferase activity, S-adenosyl methionine-dependent
Parent terms: is a S-adenosylmethionine-dependent methyltransferase activity; is a tRNA (uridine) methyltransferase activity
